protein import into peroxisome matrix, docking
Candidozyma auris, Gene Ontology annotations

The process in which a complex formed of a peroxisome targeting sequence (PTS) receptor bound to a PTS-bearing protein docks with translocation machinery in the peroxisomal membrane.

Identifier: GO:0016560
Synonyms: peroxisome matrix protein import, docking; protein docking during peroxisome matrix protein import; protein docking during protein import into peroxisome matrix; protein docking during protein transport into peroxisome matrix; protein transport into peroxisome matrix, docking
Parent terms: is a intracellular protein localization; part of protein import into peroxisome matrix
Aspect: biological process
Evidence codes: IEA electronic annotation

Genes annotated directly (1):
- CJI97_000866: acts upstream of or within, IEA
